# death effector domain binding

Organism: Canis lupus familiaris
Source: Gene Ontology annotations
Aspect: molecular function
Evidence codes: IEA electronic annotation

Binding to a DED domain (death effector domain) of a protein, a homotypic protein interaction module composed of a bundle of six alpha-helices that is related in structure to the death domain (DD).

Genes annotated directly (3):
- CASP10 (caspase 10): enables, IEA
- FADD (Fas associated via death domain): enables, IEA
- HSF4 (heat shock transcription factor 4): enables, IEA

Identifier: GO:0035877
Synonyms: DED binding
Parent terms: is a protein domain specific binding
